Organism: Rattus norvegicus
Source: miEAA, GO Annotations indirect mature

microRNAs (53):
rno-let-7a-5p rno-let-7d-5p rno-let-7e-5p rno-miR-1-3p rno-miR-132-3p rno-miR-133a-3p rno-miR-133b-3p rno-miR-135a-5p rno-miR-138-5p rno-miR-140-5p rno-miR-144-3p rno-miR-145-5p rno-miR-146a-5p rno-miR-150-5p rno-miR-151-5p rno-miR-15b-5p rno-miR-16-5p rno-miR-181a-5p rno-miR-18a-5p rno-miR-200a-3p rno-miR-203a-3p rno-miR-206-3p rno-miR-21-3p rno-miR-21-5p rno-miR-212-3p
rno-miR-215 rno-miR-216a-5p rno-miR-221-3p rno-miR-221-5p rno-miR-222-3p rno-miR-223-3p rno-miR-26a-5p rno-miR-26b-5p rno-miR-27a-3p rno-miR-27a-5p rno-miR-290 rno-miR-292-5p rno-miR-29a-3p rno-miR-29b-1-5p rno-miR-29b-3p rno-miR-30a-5p rno-miR-30b-5p rno-miR-30c-5p rno-miR-30e-5p rno-miR-34a-3p rno-miR-34a-5p rno-miR-351-5p rno-miR-433-3p rno-miR-494-3p rno-miR-672-5p
rno-miR-93-5p rno-miR-98-5p rno-miR-9a-5p

microRNA set: cellular response to hypoxia (GO:0071456)
